Tim22 translocase of inner mitochondrial membrane complex (TIMM22)
Drosophila melanogaster, FlyBase gene groups

Identifier: FBgg0001905
Parent terms: subgroup of Mitochondrial protein transport system (MPT)

Members (6):
- CG14270 (uncharacterized protein)
- CG31229 (uncharacterized protein)
- Mulk (Multi-substrate lipid kinase)
- Tim10 (Translocase of inner membrane 10)
- Tim9a (Tim9a)
- Tim9b (Translocase of inner membrane 9b)
